# epidural abscess

Organism: Homo sapiens
Source: Harmonizome dataset DISEASES Text-mining Gene-Disease Association Evidence Scores
Set type: disease
Association: gene-disease associations from automated text-mining of biomedical literature
Measurement: association by text-mining

Epidural abscess is a CNS abscess characterized by a collection of pus (infected material) between the outer covering of the brain and spinal cord and the bones of the skull or spine. The abscess causes swelling in the area. Epidural abscess is a rare disorder caused by infection in the area between the bones of the skull or spine, and the membranes covering the brain and spinal cord (meninges). This infectious disease is called an intracranial epidural abscess if it is inside the skull area, or a spinal epidural abscess if it is found in the spine area. Nine out of 10 cases are located in the spine. (Human Disease Ontology, DOID_11387)

Genes (18):
CRP IGLV3-9 MRI1 SLC2A9 CHRFAM7A BCKDHA IVD PNMA2 CD6 DLL1 NKX2-1 PRRC2A BMP2 IL18 ABCG2 LCK ITGA2 IFNA2
